ZNF45 (zinc finger protein 45)
Homo sapiens, DoRothEA, low-confidence levels D and E

Confidence scale: A (highest, curated) to E (lowest, predicted from motifs or co-expression)

Confidence E, positive mode of regulation (292):
SLC30A9 ZNF551 BRCC3 COIL ZNF426 DNAJC24 ZNF699 YLPM1 PIK3C3 NEO1 ZIK1 MGA CCDC121 MOCS3 CASP8AP2 BUD13 UPRT CRNKL1 BTBD7 ICE1 FBXO38 EIF2B1 RBBP5 BICRAL ZSCAN12
ZNF134 IREB2 SLC24A1 ATMIN SOCS6 ASB7 PSMD5 ATXN7L3B DHFR2 DPP8 KLHL9 COG2 KRR1 LTN1 KLHL20 EIF2AK4 SOS2 SCAF8 ABRAXAS2 DNAJC14 PIK3R4 ZNF268 C6orf47 CBLL1 DBR1
ZNF75D AP5M1 RFC1 IPO9 UBA3 BPTF PHAF1 ZSCAN29 CDC23 AGGF1 IMPACT RPRD2 RAD17 CDC5L KAT14 HEATR5B ZNF790 ZKSCAN3 PMS2 PRMT6 TRIM4 FRS2 TRIM21 SETDB1 NSD1
TPR IFT70B HLTF CEP295 CENPBD1P ING3 TASOR2 C17orf75 LANCL1 QNG1 ZNF41 USF3 SCYL3 TAOK3 ZNF155 RMP64 COX11 ZNF570 CUL5 DDX23 KLHL27 TFCP2 DCP1A SPG11 ZKSCAN4
CDC40 HECTD1 RALGAPB KANSL2 DBT INO80 DMXL1 KRIT1 ZKSCAN2 KIAA1143 PTCD2 KLHDC10 ZNF235 ZNF384 TMEM184C KIF20B ZNF175 SNRNP200 ZNF658 DCLRE1A TOPBP1 AIRIM TGS1 SIN3A ZNF317
ZNF200 HIF1AN ZNF507 FAM217B AQR NOL11 ZSCAN25 POLH CHAMP1 ZNF527 ZNF420 ZNF530 MTERF1 GOLGB1 SMC3 MRM2 MRFAP1L1 ZNF350 CTR9 SEPHS1 ZNF592 POLR3C ZNF75A ZNF776 DSTYK
VIRMA GTF3C3 TASOR EXO5 ALG11 SLC67A2 TRAPPC8 PKN2 ZNF234 ZNF611 COMMD2 TOGARAM1 COQ7 ZNF2 PALB2 TIRAP ZSCAN32 ZNF112 PPP1R8 DIS3L MTX3 ZNF416 GSPT2 RBBP4 ZKSCAN5
ARMCX5 BIRC6 ASTE1 PAXIP1 ZNF549 DYNC1LI2 SAXO6 ZNF180 TBC1D14 ZNF329 ZNF778 TRIM32 PUS7L ZNF569 APC ZNF829 FAM193A TRMT61B ZC3H13 ZZZ3 ESCO1 HMG20A ALKBH8 ZNF585B WASHC5
TTF1 NME6 ASXL2 TBCCD1 SPRTN ZNF689 ZNF229 MAP2K4 NUP133 ZBTB49 ZCCHC4 TRAPPC11 RCBTB1 KIAA0586 FBXW2 TAF2 EDRF1 FECH ZSCAN21 APPBP2 FASTKD3 VPS11 SRR UTP14C ASB8
EP300 PDPK1 GPALPP1 AASDH CIAO1 TGFBRAP1 ZNF468 ZNF33A MED1 ARPIN ACTR8 ZNF322 ATRN ZNF287 ZNF641 KDM4A NCOA6 CUL2 ZBED3 PHAX LYRM2 KCTD18 ZBTB14 CHD8 ZNF304
BAZ1B SETD2 MTMR4 EXD2 ZNF28 FAM120B ERCC4 POFUT1 ZNF613 TUBGCP3 BOD1L1 AP3M1 SLC25A46 ZNF79 SON ADNP SMG8 SMCR8 MBLAC2 KBTBD7 USP1 KDM3B ZFP3 RASA1 METTL14
ARID1A ZBTB24 SAP30L TRUB1 DCLRE1B KLHL12 ZNF813 ZNF701 ZNF740 MASP2 ARID4B ZBTB40 MTNAP1 GTF3C4 TMED8 ZNF197 IFT70A
